Organism: Homo sapiens
Source: Enrichr library lncHUB lncRNA Co-Expression
Set type: genes whose expression correlates most with the named gene across public RNA-seq samples
Resource: https://amp.pharm.mssm.edu/lnchub/

Genes (100):
DPEP1 H2BC14 EPS8L3 MOCS3 PDX1 COX19 EPCAM LY6G6F TAF4 CDK8 LCOR OR2AG2 HNF4A DUSP18 OR13H1 LY6G6D SPATA12 TEX47 LHFPL5 EPHB2 ETDC ANO9 PDSS1 R3HDML GPR35
ANKS4B ELOA3P FERMT1 CLDN20 PRELID2 LY6G6E ADAP1 BLACAT1 PRSS48 NCR3LG1 TRABD2A ELOA3BP LRATD1 PLAGL2 ABHD11 RUBCNL MACC1 VIL1 HOXA3 FAT1 TAS2R4 WDR27 PARP4 MISP AVL9
MYO7B PROSER1 PKP2 AXIN2 OR2D2 ELOA3DP CLCN2 ZC3HAV1L SATB2 GTF2IRD1 ABO NOL4L AGO2 BCL2L15 RNF43 GUCY2C TLDC2 TCF7L2 CLDN3 CAMKMT SRPK1 CDCA7 KRTAP21-3 H2BC13 ATP10B
RAE1 CDX2 OR2AG1 PRELID3B NEK3 POF1B PPP1R14D SOX9 RPIA SPIRE2 OR8B4 CDX1 HEPH ASCL2 TAS2R31 ANKRD40CL OR8B8 HOXB9 NOX1 XK TSEN2 CAPN10 CDH17 MAPKAPK5 CEACAM5

Gene set: BMP7-AS1
